ACAD8
Homo sapiens, miEAA, miRTarBase mature

microRNAs (28):
- hsa-miR-6747-3p
- hsa-miR-6732-3p
- hsa-miR-10b-5p
- hsa-miR-661
- hsa-miR-550b-2-5p
- hsa-miR-548c-3p
- hsa-miR-4722-3p
- hsa-miR-3116
- hsa-miR-4252
- hsa-miR-593-3p
- hsa-miR-6818-3p
- hsa-miR-4421
- hsa-miR-5699-3p
- hsa-miR-339-5p
- hsa-miR-6727-3p
- hsa-miR-4793-3p
- hsa-miR-4486
- hsa-miR-562
- hsa-miR-4684-5p
- hsa-miR-939-3p
- hsa-miR-7703
- hsa-miR-10a-5p
- hsa-miR-1227-3p
- hsa-let-7a-5p
- hsa-miR-548n
- hsa-miR-483-3p
- hsa-miR-6895-3p
- hsa-miR-1976
